# maturity-onset diabetes of the young

Organism: Homo sapiens
Source: Harmonizome dataset DISEASES Text-mining Gene-Disease Association Evidence Scores
Set type: disease
Association: gene-disease associations from automated text-mining of biomedical literature
Measurement: association by text-mining

A genetic disease that has_material_basis_in mutations in the MODY genes disrupting insulin production. (Human Disease Ontology, DOID_0050524)

Genes (128):
HNF1A GCK HNF1B HNF4A PDX1 INS NEUROD1 NFIA NFIB GCKR PCBD1 NFIC NFIX ANKS4B KCNJ11 TAF6 CEL FOXM1 CLTRN HMX1 PAX4 MIR1273D LAD1 CAPN10 NR0B2
SLC2A2 ABCC8 GAD2 ONECUT1 PSMD9 ISL1 NEUROG3 ERI1 APOM KLF11 INSR CDH4 HNF4G PKLR GCG MPP7 TCF7L2 TCF7 SNAPIN SYT9 NR2F2 PKM FOXA2 PCK1 NEUROD4
NKX2-2 REG1A SLC30A8 DR1 FXYD2 CFAP20 PTPRN PPP1R3B IAPP PTF1A PKHD1 PFKFB1 RPN2 HOGA1 PLCG1 GCGR DGKQ E4F1 ARAP1 FABP1 NPL RPL14 CRY1 SLC30A10 STYX
G6PC2 PFKFB2 MAPK8IP1 ZNHIT2 ZFP36L1 PASK BLK HK2 DGKA PKD2 SOAT2 ADA RFX6 PPP1R3A GLP1R PSMA4 PPARG UMOD KCNJ10 ACVR2B HK1 IRS1 TGM2 DENND2B KAT2B
KHK SLC3A1 LDB1 SOX13 UCP2 STK39 FAM167A ENPP1 BMF PTPN3 BMP3 APOC3 FXR1 UCN3 GLIS3 GTF2H4 SOCS3 BNIP3L SLC25A18 SNAP25 CYP7A1 KCNJ3 RASD1 G6PC1 MYBPC1
LMX1A FGF19 SEL1L
